Organism: Caenorhabditis elegans
Source: WormBase anatomy annotations

Genes expressed here (6):
- egl-18 (Putative transcription factor egl-18): WBPaper00004833
- elt-6 (Transcription factor elt-6): WBPaper00004833
- hcp-3 (Histone H3-like centromeric protein hcp-3): uncertain, WBPaper00005281
- hlh-2 (Helix-loop-helix protein hlh-2): WBPaper00002826
- pes-1 (Forkhead box protein pes-1): WBPaper00040986; WBPaper00001926
- pha-4 (Defective pharyngeal development protein 4): WBPaper00040986; WBPaper00003134

Genes expressed here: WBPaper00040986 (35):
- aptf-4 (Transcription factor aptf-4)
- attf-2 (AT hook Transcription Factor family)
- B0310.2 (C2H2-type domain-containing protein;Putative zinc finger protein B0310.2)
- C50F7.5 (Basic proline-rich protein)
- ceh-21 (Homeobox protein ceh-21)
- ceh-27 (Homeobox domain-containing protein)
- cnd-1 (Neurogenic differentiation factor 1)
- die-1 (C2H2-type domain-containing protein)
- dpl-1 (Transcription factor dpl-1)
- eef-1A.1 (Elongation factor 1-alpha)
- egl-27 (Egg-laying defective protein 27;GATA-type domain-containing protein)
- F16B12.6 (DUF7747 domain-containing protein)
- fkh-4 (Forkhead box protein fkh-4)
- gadr-1 (pseudo)
- glp-1 (glp-1/Notch intracellular domain)
- hlh-3 (Helix-loop-helix protein 3)
- hmg-1.2 (High mobility group protein 1.2)
- isw-1 (Chromatin-remodeling complex ATPase chain isw-1)
- lin-13 (Zinc finger protein lin-13)
- lsy-27 (Zinc finger protein lsy-27)
- mep-1 (MOG interacting and ectopic P-granules protein 1)
- mml-1 (BHLH domain-containing protein;Protein WBSCR14 homolog)
- moe-3 (CCCH-type zinc finger protein moe-3)
- myrf-2 (Myelin regulatory factor homolog 2, N-terminal)
- nfyb-1 (Nuclear transcription factor Y subunit nfyb-1)
- nhr-2 (Nuclear hormone receptor family member nhr-2)
- pbrm-1 (Bromo domain-containing protein;HMG box domain-containing protein)
- sdc-2 (Sex determination and dosage compensation protein sdc-2)
- sdz-28 (BTB domain-containing protein)
- sea-1 (T-box transcription factor 18)
- sma-9 (Transcription factor sma-9)
- swsn-7 (ARID domain-containing protein;SWI/SNF chromatin remodeling complex subunit swsn-7)
- T22C8.3 (C2H2-type domain-containing protein)
- tbx-11 (Putative T-box protein 11)
- ZK185.1 (C2H2-type domain-containing protein;Coiled-coil domain-containing protein 52)

Structure: ABalpapa
embryonic cell
Identifier: WBbt:0006573
Parent terms: is a embryonic cell
